# coagulation

Organism: Homo sapiens
Source: Harmonizome dataset GO Biological Process Annotations 2015
Set type: biological process

The process in which a fluid solution, or part of it, changes into a solid or semisolid mass. (Gene Ontology, GO_0050817)

Genes (464):
VCL, ATP2B2, TBXA2R, PDE1A, CD59, CSK, SELPLG, RCOR1, F8, MAG, SLC7A7, IFNB1, LEFTY2, PABPC4, PSAP, SRGN, DAGLA, KIF22, ZFPM1, MAPK3, VWF, CDC42, PRKAR2B, PRKG2, RHOB,
ZFPM2, GNAQ, HPS1, ATP1B1, FYN, F2, MFN2, KLC2, PTPN1, F3, ATP2A3, DOK2, RAF1, GAS6, KCNMB1, GGCX, SLC16A3, ALB, F11, PAPSS2, IRF1, PIK3CA, CD84, SERPINA1, CFL1,
RAC2, RASGRP2, PRKAR2A, PLCG2, SOS1, HDAC2, LNPK, KIF3C, THBS1, PRKCH, SLC7A9, IFNA6, PECAM1, AK3, SLC8A3, TFPI, GNB1, VEGFA, KIF2B, PPIA, ARRB1, CRK, CAV1, GATA5, SLC7A6,
YWHAZ, KCNMB4, ATP2B3, ATP2A1, F12, CLU, PDE2A, CD47, GNG2, PLEK, ANGPT1, F5, ATP1B3, CBX5, PROS1, KIF3B, EHD1, MAFG, SERPINF2, TREM1, NOS1, BLOC1S6, MMP1, SLC7A5, GNAT3,
FLNA, GRB7, DAGLB, GP5, THPO, GP1BA, RBSN, SHC1, YES1, DOCK9, PLAU, STX4, DOCK6, PDE1B, GNAI1, PTGIR, PRKCQ, F11R, PPIL2, COL1A1, KIF4A, SLC8A2, IRAG1, AKAP10, PROZ,
LMAN1, F2R, HPS6, SERPINA5, ITGA4, SCG3, ATP1B2, GNA11, HDAC1, PRKACG, ANXA5, KIFAP3, HPS5, GNA12, LYN, DGKD, COL1A2, KCNMB2, CD2, GNAI2, PDE11A, SPARC, PIK3R6, KIF2A, FN1,
SLC16A1, RAP1B, GP6, TEK, MPL, KIF15, CXADR, P2RX1, ITGA2B, SYK, ITGA10, SH2B1, IRF2, GATA2, TMSB4X, IFNA7, PIK3R2, SLC8A1, VAV2, CENPE, F9, SERPING1, HRAS, IFNA10, NFE2,
TLN1, DGKE, MAPK14, PRCP, GUCY1A1, VEGFC, L1CAM, DGKH, IFNA2, MMRN1, GUCY1B1, GATA6, TF, FCER1G, CAPZA1, F13A1, PDE10A, CAPZA2, MAPK1, PFN1, ACTN4, SERPINC1, WDR1, CYP4F11, FGB,
P2RY1, PDGFB, CALU, SOD1, CABLES1, SH2B2, ITGA6, CYP4F2, CEACAM6, SELE, TGFB1, A2M, RAD51C, BCAR1, ABCC4, HBG2, HBG1, KIF2C, GUCY1A2, PRKACA, HBD, PF4, SLC3A2, F2RL3, SRC,
STIM1, ACTN2, APBB1IP, SIRPA, PIK3R5, LCP2, EHD3, DGKI, ESAM, IFNA5, ARRB2, KIF4B, VEGFD, TUBA4A, PROC, PRKCD, F13B, APOB, PROCR, CD44, PRKCA, AKT1, OLR1, ITGAM, LRP8,
TRPC6, RAD51B, KIF5A, APP, NOS2, SCUBE1, PDE3A, DGKK, KCNMB3, TRPC7, PRKACB, RAB27A, THBD, CEACAM1, HMG20B, ACTB, LCK, ANGPT2, NRAS, SIRPG, CAP1, KRAS, TIMP1, SLC7A10, RAB5A,
JAML, F7, CARMIL1, HNF4A, PLCG1, C1QBP, ABL1, PTPN11, ADORA2A, ITGA3, SHH, PLAT, GP1BB, DOCK11, ATP2A2, PIK3CG, RASGRP1, LAMP2, CEACAM8, DGKG, CD177, APOA1, PDE5A, SERPINE1, HBB,
DGKQ, SH2B3, KCNMA1, JAK2, JAM2, BRPF3, HABP4, NBEAL2, MPIG6B, KIF11, PDGFA, IGF2, CAPZB, SIN3A, FGG, ITGA1, KLC1, PRKCB, VKORC1, MAFK, PDPK1, ADRA2B, CDK2, TGFB2, IFNA8,
TGFB3, GP9, GNA15, GATA3, TFPI2, PIK3CB, WAS, IFNA21, FGR, ITGB3, C4BPB, ORAI1, F2RL2, RAPGEF4, SERPIND1, GNAI3, RHOG, RAP1A, PLG, LYST, SERPINE2, CD36, PDE9A, FGA, VAV1,
CD58, MAFF, ENPP4, ITPR3, CFD, KIF9, INPP5D, DGKA, KIFC1, ITPK1, KIF26A, PHF21A, HPS4, ADRA2C, PTK2, CDK5, DGKZ, VAV3, DOCK1, PLAUR, RAPGEF3, F2RL1, EFEMP2, SLC7A11, PRKG1,
SERPINB2, ITGAV, F10, PRKAR1B, SERPINA10, NOS3, DGKB, IGF1, PRKCZ, ITGB1, EHD2, ATP2B1, KDM1A, ITPR1, ACTN1, TTN, JAM3, VPS45, HRG, IFNA16, ITPR2, SLC16A8, JMJD1C, KIF3A, GRB14,
AP3B1, ENTPD1, PRKCE, CPB2, KIF23, CD48, ITGAX, HBE1, PTPRJ, KLKB1, ITGA2, PLA2G4A, RAC1, ADRA2A, PPBP, PRKAR1A, PTPN6, GLG1, GRB2, ALDOA, IFNA4, LAT, CD63, PRTN3, GATA1,
ITGAL, ANO6, VEGFB, ITGA5, PDE3B, PIK3R1, SLC7A8, IFNA17, KIF18A, BSG, STXBP3, HSPA5, EGF, AKAP1, SELP, ATP2B4, MYB, HGF, RACGAP1, RHOA, WEE1, TP53, P2RY12, TRPC3, CD9,
GATA4, DTNBP1, ITGB2, SELL, DOCK8, KNG1, GNA14, ANGPT4, GNA13, IFNA14, MGLL, PRKCG, MERTK, CD244

Link: http://amigo.geneontology.org/amigo/term/GO:0050817
